Organism: Homo sapiens
Source: Probes & Drugs

Targets (5):
- GSK3A (glycogen synthase kinase 3 alpha): biochemical pActivity 4.12
- CCNA1 (cyclin A1): biochemical pActivity 5.0
- CCNA2 (cyclin A2): biochemical pActivity 5.0
- CDK2 (cyclin dependent kinase 2): biochemical pActivity 5.0
- GSK3B (glycogen synthase kinase 3 beta): inhibitor; biochemical pActivity 7.12; cellular pActivity 7.4

Compound: SB-409513
